# Nr2f1

Organism: Mus musculus
Source: miEAA, TransmiR Transcription factors precursor

microRNAs (1):
- mmu-mir-140
